Organism: Danio rerio
Source: Alliance of Genome Resources disease annotations
Evidence codes: IEA electronic annotation

Associated genes (2):
- foxp3a (forkhead box P3a): marker via orthology, IEA based on Foxp3 (Rno)
- foxp3b (forkhead box P3b): marker via orthology, IEA based on Foxp3 (Rno)

Disease: Korean hemorrhagic fever
A hemorrhagic fever with renal syndrome that results in infection located in kidney, has material basis in Hantaan virus, which is transmitted by the eurasian field mouse, Apodemus agrarius, or has material basis in Seoul virus, which is transmitted by norwegian rat, Rattus norvegicus. The infection has symptom headache, has symptom back pain, has symptom abdominal pain, has symptom fever, has symptom chills, has symptom nausea, has symptom blurred vision, has symptom flushing of the face, has symptom redness of the eyes, has symptom rash, has symptom low blood pressure, has symptom acute shock, has symptom vascular leakage, and has symptom acute kidney failure, which can cause severe fluid overload.
Identifier: DOID:0050200
Parent terms: is a Hantavirus hemorrhagic fever with renal syndrome
